Gene list: Kidney_CT1_M2-Macrophage
Species: Homo sapiens
Database: Harmonizome dataset HuBMAP ASCT+B Augmented with RNA-seq Coexpression
Set type: cell type
Association: gene-cell type associations from curated genetic association studies
Measurement: association by various assays and literature curation

Genes (8):
CD14, CD163, CD68, DCX, HLA-DRA, IL7R, ITGAX, MRC1
